Organism: Macaca mulatta
Source: Gene Ontology annotations
Aspect: biological process
Evidence codes: IEA electronic annotation; ISS sequence or structural similarity

Genes annotated directly (2):
- TGFB1 (transforming growth factor beta 1): involved in, IEA; ISS
- BAX (BCL2 associated X, apoptosis regulator): involved in, ISS

Genes annotated directly: involved in, IEA (30):
- TAL1 (TAL bHLH transcription factor 1, erythroid differentiation factor)
- SYK (spleen associated tyrosine kinase)
- SLF2 (SMC5-SMC6 complex localization factor 2)
- TNF (tumor necrosis factor)
- BIK (BCL2 interacting killer)
- DAB2IP (DAB2 interacting protein)
- GSK3B (glycogen synthase kinase 3 beta)
- TFRC (transferrin receptor)
- SH3GLB1 (SH3 domain containing GRB2 like, endophilin B1)
- CLEC7A (C-type lectin domain containing 7A)
- LGALS3 (galectin 3)
- TIRAP (TIR domain containing adaptor protein)
- SLF1 (SMC5-SMC6 complex localization factor 1)
- CDH5 (cadherin 5)
- MMP3 (matrix metallopeptidase 3)
- PARK7 (Parkinsonism associated deglycase)
- RACK1 (receptor for activated C kinase 1)
- TRABD2B (TraB domain containing 2B)
- VCP (valosin containing protein)
- BRK1 (BRICK1 subunit of SCAR/WAVE actin nucleating complex)
- MMP1 (matrix metallopeptidase 1)
- VEGFA (vascular endothelial growth factor A)
- FNIP2 (folliculin interacting protein 2)
- BCL2L11 (BCL2 like 11)
- NRG1 (neuregulin 1)
- GNL3L (G protein nucleolar 3 like)
- SPIDR (scaffold protein involved in DNA repair)
- CLU (clusterin)
- ICE1 (interactor of little elongation complex ELL subunit 1)
- MPP7 (MAGUK p55 scaffold protein 7)

Further genes annotated to more specific terms (113):
IL5, HSP90AA1, FERMT1, ADCY7, VASP, TPPP3, CARMIL1, BRCC3, ABCA3, SKAP1, FCHSD2, F7HJH1, MAVS, MARCHF5, SNX9, NAV3, TLR4, TRIM65, SKA1, CTTN, TERF1, TTBK1, BAG4, TLR9, PSMC6,
PTPN22, TPPP, ATM, BAIAP2, CKAP5, PAK1, EVL, CLIP1, NAT9, FCHSD1, HIP1R, NCK2, FER, ZDHHC5, FSCN1, MYD88, CDC42EP4, CSF3, ISG15, NUMA1, ABCA1, RPS3, NCKAP1, ARF6, PSRC1,
CCL21, NCKAP1L, LATS1, LMOD2, CDC42EP1, PRKCE, EIF4G1, PYCARD, PIEZO1, CSF2, CXCL13, CDH17, LATS2, MAPRE1, CASR, CD36, BAIAP2L1, TOGARAM1, NEK7, PTK2B, BAIAP2L2, CCL11, CCL26, TP53, MECP2,
ARL2, DRG1, SLAIN2, SLAIN1, FES, LOC694289, SNCA, SUB1, NCK1, F7ALC4, KCNK6, MAPK8, TPPP2, CDK5RAP2, BTK, LOC720054, HDAC6, GIT1, USP50, ZDHHC1, TLR6, FERMT2, MARK4, MED25, DHX33,
LMOD1, ATR, ANKRD53, CRACD, PRKD1, DCTN1, AMBRA1, PFN1, CDC42EP3, CARMIL2, C7H15orf62, RAP1B, AKAP9

GO term: positive regulation of protein-containing complex assembly
Any process that activates or increases the frequency, rate or extent of protein complex assembly.
Identifier: GO:0031334
Synonyms: up regulation of protein complex assembly; up-regulation of protein complex assembly; upregulation of protein complex assembly
Parent terms: is a regulation of protein-containing complex assembly; is a positive regulation of cellular component biogenesis; is a positive regulation of cellular component organization
Regulates: positively regulates protein-containing complex assembly
Child terms with annotated genes: positive regulation of protein polymerization (62); positive regulation of protein oligomerization (5); positive regulation of integrin activation (8); positive regulation of SNARE complex assembly (1); positive regulation of RNA polymerase II transcription preinitiation complex assembly (4); positive regulation of podosome assembly (4); positive regulation of high-density lipoprotein particle assembly (1); positive regulation of NLRP3 inflammasome complex assembly (24); positive regulation of shelterin complex assembly (1); positive regulation of telomerase catalytic core complex assembly (2); positive regulation of clathrin coat assembly (1); positive regulation of eukaryotic translation initiation factor 4F complex assembly (1); positive regulation of mediator complex assembly (1)
